Disease: linear skin defects with multiple congenital anomalies 3
Species: Caenorhabditis elegans
Database: Alliance of Genome Resources disease annotations
Description: A linear skin defects with multiple congenital anomalies characterized by linear skin defects, cardiomyopathy, and various other congenital anomalies that has material basis in heterozygous mutation in the NDUFB11 gene on chromosome Xp11.3.
Identifier: DOID:0111876
Synonyms: linear skin defects with cardiomyopathy and other congenital anomalies; LSDMCA3
Parent terms: is a cardiomyopathy; is a X-linked dominant disease; is a MLS syndrome
Evidence codes: IEA electronic annotation

Associated genes (1):
- ndub-11 (NADH dehydrogenase): implicated via orthology, IEA based on NDUFB11 (Hsa)
